GO term: cellular response to arsenic-containing substance
Species: Canis lupus familiaris
Database: Gene Ontology annotations
Description: Any process that results in a change in state or activity of a cell (in terms of movement, secretion, enzyme production, gene expression, etc.) as a result of an arsenic stimulus from compounds containing arsenic, including arsenates, arsenites, and arsenides.
Identifier: GO:0071243
Synonyms: cellular response to arsenic
Parent terms: is a response to arsenic-containing substance; is a cellular response to chemical stimulus
Child terms with annotated genes: cellular response to arsenite(3-) (1); cellular response to arsenite ion (3); cellular response to sodium arsenite (2)
Aspect: biological process
Evidence codes: IEA electronic annotation

Genes annotated directly (2):
- PPIF (peptidylprolyl isomerase F): involved in, IEA
- GSTO2 (glutathione S-transferase omega 2): involved in, IEA

Further genes annotated to more specific terms (6):
- DAXX (death domain associated protein)
- DHX36 (DEAH-box helicase 36)
- MAPK13 (mitogen-activated protein kinase 13)
- SLC38A2 (solute carrier family 38 member 2)
- VCP (valosin containing protein)
- ZFAND1 (zinc finger AN1-type containing 1)
